Organism: Rattus norvegicus
Source: Alliance of Genome Resources disease annotations
Evidence codes: IEA electronic annotation

Associated genes (11):
- RT1-M2 (RT1 class Ib, locus M2): implicated via orthology, IEA based on HLA-C (Hsa)
- RT1-S3 (RT1 class Ib, locus S3): implicated via orthology, IEA based on HLA-C (Hsa)
- RT1-CE14 (RT1 class I, locus CE14): implicated via orthology, IEA based on HLA-C (Hsa)
- RT1-CE2 (RT1 class I, locus CE2): implicated via orthology, IEA based on HLA-C (Hsa)
- RT1-M10-ps4 (RT1 class I, locus M10, pseudogene 4): implicated via orthology, IEA based on HLA-C (Hsa)
- RT1-CE16 (RT1 class I, locus CE16): implicated via orthology, IEA based on HLA-C (Hsa)
- RT1-A2 (RT1 class Ia, locus A2): implicated via orthology, IEA based on HLA-C (Hsa)
- RT1-A1 (RT1 class Ia, locus A1): implicated via orthology, IEA based on HLA-C (Hsa)
- H2-m10.6l (histocompatibility 2, M region locus 10.6 like): implicated via orthology, IEA based on HLA-C (Hsa)
- RT1-CE11 (RT1 class I, locus CE11): implicated via orthology, IEA based on HLA-C (Hsa)
- RT1-CE1 (RT1 class I, locus1): implicated via orthology, IEA based on HLA-C (Hsa)

Disease: psoriasis 1
A psoriasis that has material basis in variation in the HLA-C gene on chromosome 6p21.33.
Identifier: DOID:0111286
Synonyms: PSORIASIS 1, SUSCEPTIBILITY TO; Psoriasis Susceptibility 1; PSORS1
Parent terms: is a psoriasis
